Curated Gene Ontology annotations of one organism
Evidence codes: ISS sequence or structural similarity

cell surface (cellular component, GO:0009986)
- Mlac1 (Laccase 1): located in, ISS

Organism: Metarhizium brunneum ARSEF 3297
